# UMUC1

Organism: Homo sapiens
Source: Harmonizome dataset CCLE Cell Line Gene Expression Profiles
Set type: cell line
Association: gene-cell line associations by differential expression of gene across cell lines
Measurement: gene expression by microarray

cell line derived from urinary_tract (Cancer Cell Line Encyclopedia)

High expression (397):
C1QTNF6, PRKCG, SRC, TMPRSS4, B4GALT1, GALNT1, UPK2, GLRX3, ASCC2, LHPP, DEFB129, SH3BP1, PTPRU, FBLN1, SLC4A9, DDA1, EMC4, MGMT, NIPAL4, SCAMP4, C4orf17, APOL6, GIPC1, UPK1B, EMC7,
UPK1A, UPK3B, LOC100505835, MICALL1, DTX2P1-UPK3BP1-PMS2P11, S100A11, TMEM185B, CYP2S1, PIGB, LOC100652931, INPP5A, LINC00028, LILRA3, PM20D1, GJB2, ACKR3, NOP10, CFAP97D1, SLC29A3, TM9SF4, TMOD3, NETO1, RAB11B, ZDHHC9, WNT10A,
CC2D1A, PRM3, LPCAT4, CHTF8, WDR11, COPG2, PEDS1, LOC100507221, NDFIP2, FAM217A, CDC50B, ALG12, SGPL1, ALDH1L1, GJB6, TMEM184B, PLD2, RNF126P1, EPN1, PHACTR3, TNFRSF21, SSTR4, SHCBP1L, EPB41L1, RNF149,
LOC284379, RAX2, NECTIN1, GKN1, LDAF1, CST5, GABARAPL3, SNX31, BLCAP, CABP2, ABCG1, ABCA2, CTSH, GCOM1, CHPF, PLXNB2, A4GALT, ZNF524, EDARADD, CYP4F12, GDPD2, SLC20A2, AFAP1L2, ERGIC3, BID,
YWHAB, ELF4, AP2A1, PROM2, BMP3, PSD, GPIHBP1, ZBTB7A, FABP4, STUM, MMP28, PDE6C, LINC00421, TNS4, IL17C, ATRN, BPIFA3, HS6ST2, IVL, SERINC2, ITGB6, PPBP, MB, ARL15, TMEM102,
ARHGAP23, BRSK1, PNPLA2, B3GNT3, SMIM11, INO80C, VGLL1, MAGT1, AQR, GKN2, BCAS1, FOXO4, APP, H1-7, ALOX15, BUB3, EDDM3A, COMT, ARPP19, LPCAT2, LOC100505797, PWWP2B, PCNX3, FLJ31356, SLC6A18,
AGRN, BPGM, SHISA5, MOCS3, FAM110D, PLEKHA1, NXPH4, TMX2, LTB4R2, SEMA3F, LINC00475, NKAIN3, FGFR2, SNCG, TINAGL1, TMEM214, IL3, LINC02078, HCRTR1, TRAM1, TNNT3, IL4R, PTGES, AMFR, GRHL2,
AP1B1, SIK1, TP53, TULP1, SLC10A1, ZNF80, MGAT3, ZNF358, CYFIP1, STXBP2, ITPKC, TNRC18, NIPA2, TMEM259, PTPRA, LPIN3, ZDHHC5, KCNH4, IL10RB, TRPM5, PDXK, HSF2BP, GSC2, OTUB1, MAPRE3,
TNFAIP2, NEURL3, CLMB, OLR1, TMBIM1, SLC1A5, GH2, PTCRA, LINC00102, VRTN, PIK3IP1, HP, LY6E, ZNF219, ZNF385A, SACK1A, PRRG2, SF3A2, RPS6KA4, SPPL2A, LINC00226, SLC12A6, SOX13, KRT17, MANBAL,
THEM6, SIRAL2, PYGL, MBTPS1, SCAF1, PDLIM1, RXRA, CHMP4B, IRF6, OTUD1, CLCN1, SLC1A6, EEF2K, CDH1, NOS2, WNT6, ERMP1, LCN1, SNORA71B, FGD3, RNPEPL1, OR1F1, MDGA1, ODAPH, GRM5,
NSMCE3, MYH14, SYPL1, GTF3C1, SLC7A5, MANBA, CYP11B2, USP31, COL4A6, TNN, ACOXL, CMTM3, CNOT12, CARD11, CDC42EP5, BAG1, PPDPF, KATNIP, VAV2, NPTN, ZC3H18, COL4A4, LYPD6B, TMEM95, CNN2,
LCLAT1, ATP1A4, TP53TG5, APLP2, CDC42EP4, TOM1L2, KMT5C, PODXL, SSH3, MTSS2, GPC1, SCCPDH, TRADD, DTX2, PTK6, PSCA, EPS8L2, MTMR3, HTR3C, PITPNM1, PRR32, OGFR, PLEKHN1, LOC100507384, DLK2,
TSPAN6, FZD6, SLC39A9, PCDHA5, JOSD2, NCSTN, FSCB, KDELR1, FLNB, TSPAN2, PLXNA1, BCL9L, SLC38A9, SMOX, CYP2B7P, DGCR2, SELENON, SACK1H, HTR7, BBC3, TP53TG1, ATP6AP1, DNAJC5, PACS1, ENTPD2,
SLC71A2, COL4A5, MUL1, MEAK7, EVPL, SLC6A2, LOC100506047, CSTB, POU3F1, TMC4, TRPV6, DMBX1, HBM, SERPINB5, MSX2, GJB5, DNAJB12, CPNE7, LOC100506571, FAM174B, STAP2, PIGT, ADAM9, GDF2, ARHGAP1,
PCSK6, WSCD2, PTGS2, SLITRK6, KCND3, LPAR2, EDEM2, HGSNAT, TSPAN14, C20orf96, ENTPD3, AP1G2, CACNG8, HDAC7, NAGA, ITGB4, IGF2-AS, SLC38A7, KIR3DL2, DUOXA2, MGC27382, SLC3A2, TM9SF1, PIGP, ZDHHC24,
KHSRP, PRSS22, EP300, TM9SF2, LOXL4, LIPA, CXCR6, CLCA4, NUP210P1, WNT7B, PSEN1, HS3ST1, FGF7, CMIP, NET1, CBX6, HAMP, TINCR, GLUD1, RNF170, GALNT2, TM2D2

Low expression (606):
YY2, CEP135, SMG1, MPHOSPH9, LIN54, HAUS6, TBC1D15, CA5BP1, NEK1, ANKRD12, LOC401324, LOC100506274, LINC00588, CNTN5, OR51I1, SLC7A9, LEAP2, HEPH, NCAM2, PLA1A, HELQ, PENK, ZC3H7A, ZNF764, TGM3,
HMBOX1, ITGB1BP2, NR5A2, PKN3, TASOR2, H1-6, NLRP8, RESF1, CRHBP, PCM1, CEP152, AHI1, BDP1, SLC26A4, CTAGE1, STOML3, SLTM, MIR7-3HG, GPC5, ZNF638, RLF, CPA2, ADCYAP1, CENPC, CEP290,
UBR1, PHIP, TNFSF18, SMOC1, HSD17B8, RBAK, VARS2, SPINK13, SRSF11, RIF1, USP1, NKTR, ZNF200, ZZZ3, ABRAXAS1, ADAMTS18, SEPTIN7P2, LIPT1, ZNF143, CENPE, DNMT3A, RPAP3, ZNF621, AHCTF1, NSRP1,
ABCA8, TLK2, MAP10, LARP7, AMOT, SSR4P1, RSRC2, ELP4, WRN, GDAP2, COQ10A, ERBB4, LOC100286925, ZMYM6, RANBP2, LOC100506606, CCP110, MYRIP, CADM2, AKAP9, BDNF-AS, REV3L, CLDN16, PMS1, RNASE3,
KNL1, TPR, CCDC66, CD200R1, MMP27, ZNF236, USP34, SPMIP6, PARP6, SPAG11B, ZNF37A, AP4B1, DNTTIP2, CCDC116, ZBTB24, SEMA5B, WDR76, ICE1, RFPL1, C2CD5, ADGRD1, CXCR1, CENPQ, MKLN1, USP24,
MAGEC1, MON2, THAP3, NAPG, SASS6, PRAC2, CSPG4, LOC100128840, GXYLT1, CCDC18, FRMPD3, ATOH7, KLHL41, PDE8B, TMEM100, PPIG, RALYL, PDCD5, HHATL, RHOXF1, ETFBKMT, TMEM200B, CEP83, DEFA6, BBS7,
DDX46, ESCO1, NIPBL, C4BPA, SMC3, USP15, TSPYL2, SLC35E2A, ZNF263, RPAP2, RIPOR3, PRPF38B, KCTD6, SEC31B, RIOK1, ZMYM4, DMTF1, PIKFYVE, CCDC163, ZNF649, SAXO6, STAG1, C1orf54, TAS1R1, BLTP1,
CDC5L, LINC00574, MYSM1, MOGAT1, SMCHD1, PLP1, LOC100506858, LOC388882, NEMF, BCLAF1, SLC17A8, NRSN2, GNL2, SLF1, CDC20B, DMXL1, ZNF248, TAF7L, ZNF184, EXOC3L1, HECTD4, SDR39U1, BTN2A1, ORC3, AGTPBP1,
HINT3, MTO1, NR3C2, INTS10, LGSN, AXDND1, DCC, CEP192, CEP350, TP53BP1, PHLPP2, CCDC150, USP12, TIMD4, UPF3B, PNISR, PRDM4, ZIM2, AZI2, ZNF84, RAB11FIP2, HNRNPU, TRPC3, PFKFB4, LOC100130428,
SLC25A4, PKLR, MTF1, IL21R, DDX31, RAPGEF6, GTF2H5, ERVK13-1, AMY2B, STIL, PHF3, HRCT1, PSKH2, ADAMDEC1, PSMA3-AS1, NECAB2, VAMP1, MPP4, USP47, ZRSR2, PHC3, NEDD1, TP53I13, ADAT2, SNRK,
CEP295, KRT2, LOC648691, RBBP7, SENP6, SMC6, PCDHB4, LY75, IBTK, WASHC4, LINC00427, CASP8AP2, ANKRD13C, NOAZFP, VIP, KRR1, DMRTC2, OSBPL8, PTBP2, ZBTB37, LINC02915, HAUS3, IL12RB1, HCLS1, COPS2,
TMEM169, CYP7A1, POLR1HASP, YAF2, RHBDL3, SPTSSA, ORMDL1, UBAP1L, THOC1, SKIC3, MIR4453HG, ENO3, LUC7L3, FSTL5, LYZL6, LOC100505474, CCDC77, CHRNB3, PSIP1, GDF9, TLL1, ADCY2, ICE2, FRS2, AQP11,
CBX3P2, TCF12, CPA3, KANSL2, HCFC2, GATC, C2orf69, ATG4C, FAHD2A, ZNF451, KCNA4, CACNB2, FERRY3, TRPA1, CHTOP, FAM13C, COL28A1, HSD11B1, EIF5B, ZNF208, ZNF765, PMPCB, COQ7, TRAV17, RSPO2,
MDH1B, GUCA2B, INHBC, DCAF1, NR2C2, ZNF267, MFAP1, MACF1, LOC440434, TXNDC16, OR14J1, RABGGTB, TEX14, DACH2, GNAL, PCNX4, EXD3, CAPRIN2, ZNF197, ETAA1, LOC100507140, ADAM1A, ELP1, PAMR1, LINC02381,
SERTAD2, GALNT17, TULP2, TRMT13, TAC1, KATNA1, RETNLB, EML5, ALMS1, TAF1B, CFAP210, KRTAP9-3, MAOB, CCDC112, NT5C1B, NLRP9, CCNP, FANCB, ARHGEF10, RIT2, PGBD3, MCUR1, CWF19L2, ZNF280D, ZUP1,
TYW5, FLVCR1-DT, OPN1SW, TEX19, HS3ST5, FBXL21P, WDR47, SLC4A1AP, FNDC1, CSAD, OXCT1, TMEM151B, RHEBL1, PRDM6, TDH, TTLL7, LYG1, OR51M1, EFCAB7, LPIN1, MAPT-AS1, BOD1L1, KHDC4, STPG4, FGF14-IT1,
SECISBP2L, ABCB6, FSD1L, SPATA19, PCDHGC4, MTERF2, CEP128, ITPK1-AS1, EDRF1, SH2D4B, OR2M4, ZNF721, CCDC59, PCAT4, BSN-DT, METTL22, THAP9, DNAJC21, LINC00174, NOL4, DCP1B, LOC100506071, GASK1A, NUBP2, HPS1,
MLC1, UQCC3, LOC283856, ATRX, AHRR, YTHDC2, PCDHB6, PMCH, INTS7, LIG4, GPM6A, BMP2K, TBK1, TSHR, CENPF, CXCL6, SMARCA5, RFX6, LRRC37B, OAZ3, TEC, DACH1, ZFR, ST7-OT4, LDHAL6B,
MAGEB4, ZNF700, MED13L, ZNF789, ACADL, GNRH1, LOC100506882, CSH1, SMC5, YTHDC1, DDX55, LUZP4, USP13, HOXD1, ZNF26, NPY4R, ESX1, KRABD4, TAF5, TIMELESS, EFHC1, TMEM106A, LPIN2, TMEM198B, PTGR2,
SH3GL3, UBN1, LIN28B, ZNF678, MED12L, ACACB, ZNF831, SLC22A9, PYROXD1, MED1, ZNF107, AASDH, EEA1, FLCN, NEXMIF, C5orf34, LOC100506895, PRPF40A, ZNF292, NARS2, EME1, SYT6, MESP1, DMRTB1, SAP30,
GGNBP2, GIPC2, EGFL6, SNX12, SLC4A5, SAG, SREK1, ST8SIA2, SOSTDC1, MPC2, PYGM, RWDD2A, CACNA1H, CHAT, RFC1, CLTC-IT1, CDK5RAP2, KCNJ16, FAM43B, ZNF92, TREML4, SPATA31D1, MNS1, UNC13C, PUS7L,
ZNF684, JADE1, VWA3B, EGR3, FXR1, DSCR8, CHRNA9, SEC22C, CXorf38, UBE3D, IFT81, LRIG2, TEX22, SGPP2, CEP76, POLQ, CLSPN, MTRFR, KIF15, ATG2B, ZP2, RAD54L, TYW3, ZNF324B, NDUFS6,
XRN1, SCAI, ELAPOR1, MAGI1-IT1, KIAA0087, KCNE4, LRRC40, BMP5, HCN4, GTPBP6, CALCRL, CTCFL, CDC40, GRAMD1A, CPSF3, SHPRH, PKNOX1, ASPM, ZNF566, KRIT1, TRIM48, ANGPTL7, SETX, LOC100507654, ATPAF1,
CASP3, ZNF180, MDC1, LRP1B, RAB36, CBLN3, ODC1, NR2C1, TFDP3, USP48, PCDHB5, HYCC2, HCG27, C8orf48, ARGLU1-DT, PRP4K, BANP, TCEAL7, WDR19, ECPAS, POLR2B, MTHFD2L, GTF2A2, C9orf40, ZBTB11,
SSX2IP, SLC13A1, CCAR1, DOP1A, SNRNP35, AGTR1
